# PD242904

Organism: Homo sapiens
Source: Probes & Drugs

Targets (7):
- EPHX2 (epoxide hydrolase 2): biochemical pActivity 4.12
- KDM4E (lysine demethylase 4E): biochemical pActivity 4.5
- NPC1 (NPC intracellular cholesterol transporter 1): biochemical pActivity 6.25
- PHKA2 (phosphorylase kinase regulatory subunit alpha 2): biochemical pActivity 4.95
- PKM (pyruvate kinase M1/2): biochemical pActivity 4.85
- RAB9A (RAB9A, member RAS oncogene family): biochemical pActivity 6.4
- RORC (RAR related orphan receptor C): biochemical pActivity 5.05
